# hematopoietic system phenotype

Organism: Mus musculus
Source: Mouse Genome Informatics, Mammalian Phenotype annotations of single-gene genotypes
Further genes annotated only to more specific terms: 5057

the observable morphological and physiological characteristics of the mammalian blood cells or the organs associated with the development and formation of blood cells that are manifested through development and lifespan

Genes whose perturbation gives this phenotype (2):
- Wdr45 (WD repeat domain 45): Wdr45<em1Wrst>/Wdr45<em1Wrst> PMID:34043061
- Arhgef3 (Rho guanine nucleotide exchange factor 3): Arhgef3<tm1(KOMP)Wtsi>/Arhgef3<tm1(KOMP)Wtsi> PMID:28542600

Identifier: MP:0005397
Synonyms: haematopoietic system phenotype; haemopoietic system phenotype; hemopoietic system phenotype
Parent terms: is a mammalian phenotype
Child terms with annotated genes: abnormal hematopoietic system physiology (1620); abnormal hematopoietic system morphology/development (4659)
